Organism: Escherichia coli K-12
Source: Gene Ontology annotations
Aspect: biological process
Evidence codes: IBA biological aspect of ancestor; IDA direct assay; IEA electronic annotation; IMP mutant phenotype

Genes annotated directly (2):
- pheS (phenylalanine--tRNA ligase): acts upstream of or within, IMP PMID:14273649 | involved in, IDA PMID:8003476; IEA; IBA
- pheT (phenylalanine--tRNA ligase subunit beta): acts upstream of or within, IMP PMID:783122 | involved in, IDA PMID:8003476; IEA; IBA

Complexes and other annotated entities (1):
- Phenylalanyl-tRNA synthetase complex: involved in, IDA PMID:8003476

GO term: phenylalanyl-tRNA aminoacylation
The process of coupling phenylalanine to phenylalanyl-tRNA, catalyzed by phenylalanyl-tRNA synthetase. The phenylalanyl-tRNA synthetase is a class-II synthetase. However, unlike other class II enzymes, The activated amino acid is transferred to the 2'-OH group of a phenylalanine-accepting tRNA. The 2'-O-aminoacyl-tRNA will ultimately migrate to the 3' position via transesterification.
Identifier: GO:0006432
Parent terms: is a tRNA aminoacylation for protein translation
